dynactin complex
Canis lupus familiaris, Gene Ontology annotations

A 20S multiprotein assembly of total mass about 1.2 MDa that activates dynein-based activity in vivo. A large structural component of the complex is an actin-like 40 nm filament composed of actin-related protein, to which other components attach.

Identifier: GO:0005869
Parent terms: is a microtubule associated complex; part of actin cytoskeleton
Aspect: cellular component
Evidence codes: IBA biological aspect of ancestor; IEA electronic annotation

Genes annotated directly (10):
- A0A8I3NQY1: part of, IEA; IBA
- A0A8I3S0P8: part of, IEA; IBA
- ACTR10 (actin related protein 10): part of, IBA
- ACTR1A (actin related protein 1A): part of, IBA
- ACTR1B (actin related protein 1B): part of, IBA
- DCTN3 (dynactin subunit 3): part of, IEA
- DCTN4 (dynactin subunit 4): part of, IEA
- DCTN5 (dynactin subunit 5): part of, IBA; IEA
- DCTN6 (dynactin subunit 6): part of, IEA; IBA
- LOC119877429 (dynactin subunit 2-like): part of, IEA
